Organism: Canis lupus familiaris
Source: Gene Ontology annotations
Aspect: biological process
Evidence codes: IBA biological aspect of ancestor; IEA electronic annotation

Genes annotated directly: involved in, IBA; IEA (6):
- BAIAP2L2 (BAR/IMD domain containing adaptor protein 2 like 2)
- GAS2L3 (growth arrest specific 2 like 3)
- BAIAP2L1 (BAR/IMD domain containing adaptor protein 2 like 1)
- GAS2L2 (growth arrest specific 2 like 2)
- GAS2L1 (growth arrest specific 2 like 1)
- GAS2 (growth arrest specific 2)

Genes annotated directly: involved in, IEA (4):
- MARCKS (myristoylated alanine rich protein kinase C substrate)
- AIF1 (allograft inflammatory factor 1)
- BAIAP2 (BAR/IMD domain containing adaptor protein 2)
- DPYSL3 (dihydropyrimidinase like 3)

GO term: actin crosslink formation
The process in which two or more actin filaments are connected together by proteins that act as crosslinks between the filaments. The crosslinked filaments may be on the same or differing axes.
Identifier: GO:0051764
Synonyms: actin crosslinking; formation of actin crosslink
Parent terms: is a actin filament organization
